plus-end-directed microtubule motor activity
Drosophila melanogaster, Gene Ontology annotations

A motor activity that generates movement along a microtubule toward the plus end, driven by ATP hydrolysis.

Identifier: GO:0008574
Synonyms: ATP-dependent microtubule motor activity, plus-end-directed; ATP-dependent plus-end-directed microtubule motor activity; microtubule motor activity, plus-end-directed; plus-end-directed ATP-dependent microtubule motor activity
Parent terms: is a microtubule motor activity
Aspect: molecular function
Evidence codes: IBA biological aspect of ancestor; IDA direct assay; IEA electronic annotation; NAS non-traceable author statement; TAS traceable author statement

Genes annotated directly (12):
- Klp61F (Kinesin-like protein at 61F): enables, IDA PMID:8589456; IBA
- cana (CENP-ana): enables, IEA
- Kif19A (Kinesin family member 19A): enables, IEA
- Khc (Kinesin heavy chain): enables, TAS PMID:11000113; IBA
- unc-104 (uncoordinated-104): enables, IBA
- Klp67A (Kinesin-like protein at 67A): enables, IEA; IBA
- Klp10A (Kinesin-like protein at 10A): enables, IDA PMID:15958489
- Klp98A (Kinesin-like protein at 98A): enables, IDA PMID:26659188; IBA
- Klp3A (Kinesin-like protein at 3A): enables, NAS PMID:12386932; IEA
- Kif3C (Kinesin family member 3C): enables, IBA
- neb (nebbish): enables, TAS PMID:10656772; IEA
- cmet (CENP-meta): enables, IEA
